Disease: Cor pulmonale
Species: Xenopus laevis
Database: Alliance of Genome Resources disease annotations
Description: A congestive heart failure that involves a failure of the right side of the heart and is characterized by an enlargement of the right ventricle of the heart as a response to increased resistance or high blood pressure in the lungs.
Identifier: DOID:8515
Synonyms: cardiopulmonary disease; pulmonary heart disease
Parent terms: is a congestive heart failure
Child terms with annotated genes: chronic pulmonary heart disease (27)
Evidence codes: IEA electronic annotation

Associated genes (2):
- tnf.L (tumor necrosis factor L homeolog): marker via orthology, IEA based on TNF (Hsa)
- tnf.S (tumor necrosis factor S homeolog): marker via orthology, IEA based on TNF (Hsa)

Further genes annotated to more specific terms (27):
mfn2.L ryr1.L slc6a4.S il6.L fbxo32.L smad9.L cav1.L fgfr2.S ptgis.L fgfr2.L mfn1.L ryr1.S cav1.S slc6a4l.L trim63.S slc6a4l.S trim63.L mfn2.S capns1.L fbxo32.S smad9.S atp13a3.L il6.S slc6a4.L mfn1.S
bmpr2.S bmpr2.L
